Organism: Homo sapiens
Source: miEAA, miRTarBase mature

microRNAs (4):
hsa-miR-4323, hsa-miR-4690-3p, hsa-miR-5685, hsa-miR-6840-3p

microRNA set: TAP2
